# proline racemase activity

Organism: Mus musculus
Source: Gene Ontology annotations
Aspect: molecular function
Evidence codes: IDA direct assay

Catalysis of the reaction: L-proline = D-proline.

Shown not to apply (1):
- L3hypdh (L-3-hydroxyproline dehydratase (trans-)): enables, IDA PMID:22528483

Identifier: GO:0018112
Parent terms: is a amino-acid racemase activity
